Astrocyte, Nucleus accumbens
Mus musculus, CellMarker 2.0

Cell Ontology: CL:0000127
Papers: Decoding molecular and cellular heterogeneity of mouse nucleus accumbens. Nature neuroscience 2021 (PMID 34663959)
Tissue: Nucleus accumbens
Condition: normal

Marker genes (1):
- Aldoc (aldolase C, fructose-bisphosphate): experiment (PMID 34663959)
